Organism: Homo sapiens
Source: Harmonizome dataset DISEASES Text-mining Gene-Disease Association Evidence Scores
Set type: disease
Association: gene-disease associations from automated text-mining of biomedical literature
Measurement: association by text-mining

Genes (1365):
TYR, PMEL, MLANA, IL2, MITF, MC1R, CTLA4, MAGEA3, HLA-A, RIGI, CDKN2A, IL24, IFNA1, HRAS, HLA-B, CD4, MIA, DCT, NRAS, TP53, TYRP1, KRAS, IFNA2, GNAQ, CDK4,
MCAM, CSF2, SCN10A, ABCB5, MAGEA1, AKT1, FN1, S100B, MMP2, MELTF, BRAF, TNF, TLR3, CSPG4, PTEN, LOX, SEPTIN4, CASP3, GPNMB, ICAM1, ZHX2, FOXP3, SMUG1, HLA-C, FGF2,
VEGFA, CCND1, GNA11, BAX, CDH1, SOX10, TNFSF10, BIRC5, STAT3, CDH2, RAB8A, CD44, IFNB1, CD80, HPSE, CD86, SEBOX, IRF3, NGFR, BCL2L1, POU3F2, CCR7, FASLG, FOXO4, CXCL1,
ANXA5, PRF1, TBX3, MMP9, MTOR, RREB1, CD34, CXCL8, MAGEA4, ENO2, CDKN1A, GZMB, MAGEA6, CD63, STAT1, WNT5A, TGFB1, MAVS, GRM1, SRC, CASP8, BIRC7, JUN, NCAM1, IFNA21,
PAX3, IGHV3-30, B4GALNT1, IFNA17, KISS1, MIR211, BAP1, ERBB2, KIT, MAGED1, TRPM1, BAGE2, HBA1, CD68, CASP9, PRAME, PLG, CD40, EPHA2, KLRK1, TERT, HBA2, PARP1, CD276, MAGEA10,
PCNA, CXCL10, LAMP1, MTAP, POMC, APAF1, TPX2, HSPA4, MET, EDNRB, ITGA4, NLE1, CCL21, KDR, BRMS1, BRMS1L, BCL2L11, OCA2, EGFR, MGMT, B3GAT1, CD83, CEACAM1, ASIP, RAC1,
CTSB, RAC3, TFDP3, TSPO, MAGEC1, IL4, XIAP, CDKN2B, HSP90AA1, TLR7, VEGFC, ALB, IL1B, CRYBG1, STX17, CDK6, CD27, SDCBP, MMP1, IL10, BCL2, IL21, MX1, CD58, IL1A,
EIF1AX, EIF2AK3, IDO1, ITGAM, IL6, THBS1, ATF1, MDM2, CDK2, S100A6, CDH5, TBX2, GUK1, ALCAM, GPR162, B2M, MSH4, CSAG3, CSAG2, ASS1, PREX2, IGF1R, ATF2, TIMP2, VDR,
EWSR1, NMS, PROM1, NDN, NES, TLR9, FLT1, OCM, SLC45A2, DIABLO, OSM, COL18A1, HSP90B1, CREB1, TYRO3, TOP1, AKT3, DDX19B, GNG2, NEDD9, MMP14, CDKN1B, ERBB3, MCRIP2, VCAM1,
PLAU, PTGS2, IFNL1, GAGE12I, PDCD1, GAGE1, ITGA2, AIM2, PTPRC, RET, IL20RB, HIF1A, MYB, SPARC, PLAT, MKI67, HLA-G, SPP1, CXCL12, ARAF, TICAM1, LGALS3, CTNNB1, MGAT5, CXCR4,
KCNH4, ITGAV, CXCR2, TF, NGF, MYC, TRAC, NOTCH1, HLA-E, TNFSF9, CTSS, IL7, TGFB2, ERBB4, SYP, MAGEA12, RB1, FOS, SP6, LCK, KLRC1, IL26, ANTXR1, THY1, CD40LG,
CCL2, TNC, BRCA2, OTOR, TIMP1, TBC1D16, RAP1GAP, IL20RA, AIFM1, CTAG2, RASSF1, MYD88, DNMT3B, LAG3, IL15, ABCB1, GLB1, MSH2, CHPF, CD70, BCL2A1, HDAC9, MAP2K1, MMP3, CALM1,
KLRD1, TNFRSF18, PDPN, BECN1, RASEF, KLRG1, EDN3, LGALS7, TLR4, CALM3, SKP1, SOD2, CAT, F3, CALM2, ARHGEF16, PDGFRA, ESR1, CD1D, FAP, ALPG, ALPP, CXCR1, ALPL, DNTT,
MAGEB4, CALR, TNFRSF1A, CXCR3, FGF1, CD69, IL2RA, STAT2, PNMA2, IL18, TTC4, NIBAN2, PEBP1, ATM, SMNDC1, NF1, KITLG, S100A4, ETS1, S100A2, CDK1, RNASE1, CD163, USP13, KRT20,
EOMES, NANOG, CARD17P, MIB1, MAGEF1, IRF7, LYVE1, SNX31, CTSL, EPHA3, SSX1, PLEKHM3, ATG5, NFKBIA, CCR5, MAPK3, NBPF10, CIITA, AXL, MLH1, ADAM15, SSX3, ILK, F2R, EFNA1,
TFRC, SP1, IFIH1, CD247, SLC25A29, FABP7, GADD45A, CANX, F2, TFAP2A, GDF15, CD9, LPO, XRCC6, ODC1, PCCA, HERC2, SDC2, PNPT1, CCL27, FSCN1, CD8A, PPP1R14B, BRCA1, CDK8,
UPRT, BTLA, FLT3, GUSB, PDGFB, ADGRG1, HMGB1, MAGEC2, NRP2, KIR2DL1, CD274, CTHRC1, PLXNC1, NUBPL, PDGFRB, HGF, ACTG1, DHX58, IGF1, ITGA6, BSG, KRT7, CENPF, PIDD1, FYN,
TBK1, CXCL9, ID1, PAX7, SSX5, VCAN, ABCB8, IFIT1, ATR, ZNF135, CLPTM1L, EGR1, MAP2K2, KLRB1, CCL5, SELE, HNF4A, ANG, ALK, NCR1, ING4, PXN, GSTA3, IFI16, CTSD,
GSTA2, GSTA4, GFAP, H2AX, WNT3A, L1CAM, ASCC3, LY75, SMARCA2, PTK2, ING1, XPC, ARID2, GSDMC, SLC25A16, GSTA1, SLFN5, ITGB3, SKP2, RBM3, TIMP3, VCL, ABCG2, MAPK8, ERCC2,
HPD, MNT, MMP13, MAGEB3, DDIT4L, ITGA5, DNAJB6, CCNB1, TAPBP, PLXNB1, MICA, CDC42, ST8SIA1, IL7R, NRCAM, FGFR1, WT1, BIRC2, PTN, GJA1, ISG20, IFNG, NME2, EIF1B, TIGD3,
NCAPH, NUDT13, MAGEB18, FBRSL1, SLFN13, SLFN14, PCDHB11, CARMIL3, FAM220A, DDIT3, TNS1, FOXD3, RAB38, CDC25C, ITGA10, XBP1, ITGB8, FAXDC2, GPC3, NDUFA12, S100A1, SOX2, ACTB, YBX1, AXIN1,
EZH2, RAG1, MIR137, SRSF1, GSDMD, CAV1, PLXND1, LUM, XPA, NSMCE3, ELP6, SERINC3, TADA2B, DSN1, REC8, POC5, SHROOM1, FGFR2, RALBP1, TIE1, RNH1, LAMP3, F8, HYOU1, KCNK7,
SSX4, SSX4B, CCN3, MXI1, CASP2, AMFR, GAPDH, SETDB1, TFE3, SPRY4, RNASEH2A, CASP10, ITGAL, IKBKB, ERCC5, CHEK1, MCM3, TLR2, CASP4, SLC6A1, PROS1, HDLBP, PRDX5, CTSH, CCL4,
CD226, RAB5B, MYH7B, CARS1, MIR221, ZBTB16, MSH6, CIMIP1, BMF, AGO2, EZR, IFNLR1, LTA, SKI, MINDY3, PPBP, IFNW1, TRPM8, RANBP2, JAK1, PIK3CA, LGALS1, RPS6KB1, PTPN11, SF3B1,
YES1, ST8SIA6, ASMT, TFPI2, MPEG1, ING3, CCND3, IFIT2, CTBP1, ITGB2, DARS2, ZBP1, CDH7, NREP, FUT4, RTN4R, RHOJ, H3-7, ENG, SELP, FBXO4, PF4, ENPP2, CT83, ERN1,
ZEB1, RBP1, CLEC2A, H3-3B, H3-3A, PTPRD, PHIP, RARB, FKBP5, ANPEP, HOXB7, VWF, CA4, PPARG, ACP3, ITGB6, REL, IRF1, KYAT3, IRF4, MIR214, MMP8, PRKN, ZNHIT2, PGM1,
DHFR, NUAK2, CLEC9A, S100A13, OSMR, NME1, KISS1R, ENPP6, FAM78A, GZMK, BATF3, SMARCA4, ITGB7, MMP7, PPP6C, FLNA, PPP1R15A, TPBG, ENDOG, PAK1, SAT1, GNRHR2, CDKN2C, ARHGAP35, RAB27A,
RND3, MUC1, CXCR6, RFPL1, PYCARD, SOCS1, PGF, MERTK, ERCC4, MCM4, MGP, HBEGF, KRT32, EIF4EBP1, DHRS1, RWDD1, TXN, MAGEB2, CCL19, ENO1, DICER1, TAP2, LONP1, ANK1, RICTOR,
AANAT, FLT4, SDC4, CD37, SPRY2, SIAH2, SMAD3, SNAI2, POT1, ADAMTS18, FSCN2, PNMA1, ZNF461, ZNF28, XAGE1B, CCN1, RAPGEF3, WDR74, G3BP2, SRR, IL1RN, XRCC3, ASXL3, PTP4A3, RHOT2,
CALB2, ST3GAL5, CDK11A, ARHGEF10L, PTCH1, SKIL, LAP3, PHF19, NCAPG, SLFN12, PTHLH, ESAM, CCR4, EPCAM, GSTM1, EGLN3, LTF, ATP2C1, EIF4E, VDAC1, PHLDA1, KDM5B, RARRES1, RCC2, CD47,
DAAM2, HSPA8, ARHGAP22, VANGL2, CD81, NQO1, TH, PPP1R3C, DLK1, EPHB6, ATRN, NME1-NME2, TSPY1, PDCD1LG2, PLK1, ATF6, DNAH8, HTR2B, SCGB1D1, CCL25, DNMT1, SSUH2, ZBTB3, BIRC6, TIGD5,
ZC3H3, POLR1E, SLC10A6, FOSL1, ACKR1, DOCK3, SMAD2, CCL3, NRP1, TGM2, INS, GAS6, RPSA, CCNC, BIRC8, BMI1, RELA, CDC7, PGR, CNKSR3, PERP, FGFR4, SLC2A1, MAN2A2, ANGPT2,
MIR203A, FSCN3, TPI1, GLIS2, RCVRN, CD59, GPAT2, SELL, MMP28, FASN, FCGR1A, RGS1, DSCR8, SLC24A5, LYZ, ATP1A1-AS1, IKBKE, SEPTIN8, AR, GLI1, ANXA1, MCM6, ASAH1, CADM1, RHCE,
SPANXD, DCLRE1B, TP63, MAPK1, SNAI1, HLA-DRB1, SERPINB13, NUCLEOLIN, GMNN, TYMS, LHFPL2, GGT1, CD82, ULBP2, TFAP2B, KRT5, SOX9, CALD1, FAT4, PARP2, GSDME, NCAPG2, RORA, RALA, ZAR1,
WNT2, GC, GPR18, PRKDC, BNIP1, ABCC1, BHLHE40, SOCS3, RAB22A, HAUS3, RAG2, APBB1IP, SMARCB1, ST7L, NOS2, SRP68, CST8, KCNK9, TM9SF4, MIA2, STK11, SERPINB2, MCL1, NUDT21, LAMTOR1,
GPR52, POLA2, TSPY3, TSPY10, XPO1, MAPK6, LIF, GSAP, SRY, CD160, IFNAR1, PI3, HSPB1, GLI2, IL36RN, JAK2, OSTC, MCM8, TNFRSF10D, GSTP1, IL17C, CCL20, MAP3K7, MC5R, ADORA3,
OCM2, NR3C1, VPS33A, EIF2S1, CXCL11, NONO, C1QBP, TFAP2C, CD55, AXIN2, XRCC5, NME4, SMPD1, LAMB2, NME3, AVIL, FURIN, SST, FGF5, FTL, S100A9, GSTM2, ISM1, MED23, UGCG,
LGALS9, SDF4, HMOX1, CIB1, PTAFR, ARG1, PXDN, DEFB105B, MIF, CCR2, CTCFL, CTSA, HDAC1, RNASEL, MMP25, CD19, DKK1, KRT8, RBPJ, GSR, ITGA3, CDH19, MMP16, ATF3, ZYX,
COL4A2, GRM3, RPS6, MNDA, WDR46, CDH13, ROS1, CFLAR, TONSL, TMEM47, CSN1S1, SMO, MRC1, IGFBP7, HDC, PTGER4, APOLD1, FTH1, MIR31, PDZD4, CD79A, SOX4, PGLYRP1, SNX17, CHGA,
HPRT1, TGFB3, STAB1, MAGEB1, DBF4, CPPED1, RPS27, AKAP17A, AIRE, SMAD7, PIK3R4, PMS2, LGALS3BP, ATF4, HSPH1, PPP2R1B, LZTS1, AURKA, PKN1, DGCR8, UBAC2, BPIFC, CYP27B1, PALLD, INPP5J,
TWIST1, TSPAN8, TPCN2, THBS2, ANXA7, ITGB4, ETV1, ERCC1, IL4I1, ARF6, DIAPH1, PSMB10, ZFYVE21, SEMA4D, UNC5C, MDM4, DAAM1, PDGFA, NFAT5, DHDH, BTRC, FZD5, NF2, ANKRD6, TNFRSF10C,
MAGEA2, SEMA7A, AFP, EPOR, WEE1, SOCS2, NT5E, HSPA6, ANGPTL4, GPM6B, HDGF, NCK2, MRI1, FGF6, CYP1A2, TLR8, SEMA3E, KLF4, DSG2, CLTA, BCAR1, AURKB, FRMD1, SPC24, CNTN3,
MAP2, LSS, XRCC1, MAPK14, CDC25A, MAP3K9, SHH, PDE2A, HSPB8, NAP1L1, GAK, ABCC2, IRF2, DTYMK, NRG1, TPM3, IZUMO1R, GPR19, COPA, FLOT2, ANO1, TRAT1, TRRAP, UBN1, IFITM1,
ITPKB, CRP, FKBP4, PAGE5, DPH3, CD53, AGER, NTF4, LMAN1, SMAD4, ID2, FADD, JAM3, DROSHA, NCOA6, GNG10, NUSAP1, JPT1, PLAAT4, DSC3, BIRC3, IFNA8, PROK2, FAM133B, GRIN2A,
SLC27A3, SLC5A8, CD6, TNFRSF1B, CNNM1, ANXA9, PTPA, LEP, IFNA13, MFGE8, HADHA, PLAAT3, MSN, PHGDH, SLC35G5, TTC6, PTER, EVI5, STAG2, RHD, ETV4, SERPINE1, ADAMTS15, DLL1, CSAG1,
DECR1, MTA1, MYO5A, PPP2R1A, NOTCH2, PLEKHG6, CLDN24, ANGPTL1, CHEK2, CRK, MMP12, KRT14, NOTCH2NLA, SIRT1, SLFN11, SHC4, CD24, CSK, STIM1, MAP2K4, MUC15, TMEFF1, FOLH1, HPGDS, DDB2,
GBX2, RAD18, GPI, PAICS, SSR3, ACER2, WNT10B, PTGDS, CXCL6, HSPA1A, BST2, SLC35G2, EQTN, ABCC3, KDM4A, EIF3F, PGM3, TCF12, MARCHF3, ABCB6, PTPN13, KYAT1, CTAGE1, GPR155, SMURF2,
TNFRSF12A, GOLPH3L, GRP, CYLD, B4GALT6, RHOB, KIR2DL3, FMN1, INPP5E, WFDC1, EPHB4, NEU3, MBD3L2, SYK, GABARAP, IARS1, CD74, MIRLET7B, MYCL, FMNL2, SQSTM1, SDC1, ADAR, DLK2, IFI27,
NPTXR, TP53I11, GML, VANGL1, LGALS4, RTL8C, GADD45G, CDAN1, NLRP3, PLAA, MOCOS, BMP4, KAT5, CDKN2D, TXNDC17, ADH1A, ACTL8, MAGEH1, ANXA2, E2F1, PLA2G6, P2RY10, S100A11, FGFR3, WWP2,
TENM1, TBX21, ASXL1, DACH1, CITED1, FAT3, RRM1, CD7, PF4V1, ELP5, GCA, DUSP6, CHST10, PRDX2, RRAS, NAB2, IGF2, TIA1, CCNB1IP1, ADAM10, RAP2B, JUND, TAB1, ADAM7, AQR,
SPRED3, RAC2, KRT35, DCD, FAT1, DEK, CHPF2, VIP, CD244, LMCD1, LEF1, FMNL1, PEPD, CSTA, ACD, PTPN12, SERPINA5, ARHGAP27, ANGPTL5, FAT2, THOP1, CD3D, CDR2, ASXL2, MOB1B,
ABCD4, SLC71A1, KLHL9, CUL1, TNFRSF10B, LTBR, DPP4, QPCT, HSF5, SPHK1, HRH2, IL3, TSC2, RDX, KIF23, CCL22, LRAT, AKT2, MIR145, CCR6, DCN, IRAK4, NEK11, PTS, MTDH,
SPRY1, IL11, DDX53, UNC5B, SCML2, TARBP1, PYCR2, PYCR3, TOX2, KIR2DL4, CCT4, MAPK8IP1, CTNNA2, KDM4B, SPTLC1, SYNM, ANO7L1, ENGASE, KRT84, ELOVL2, MYOG, RAET1E, SOX5, MYOD1, ARTN,
SLURP1, CHMP2A, ITGA2B, TLE1, CDKN1C, RIPK4, ZNF77, FNDC3A, ASNS, ICAM2, PRDM2, NR5A2, CCNA1, PNMT, SCARB2, MDH2, WAPL, CD36, COMT, MDH1, RCC1, FECH, S100P, THRA, SCARB1,
GAP43, GNA15, PALB2, PLCG1, TRAF6, CS, DDC, PFKM, PDLIM7, IGF2R, SDHC, TBP, HMGA2, PLA2G2A, LCAT

Set: melanoma
A malignant neoplasm derived from cells that are capable of forming melanin, which may occur in the skin of any part of the body, in the eye, or, rarely, in the mucous membranes of the genitalia, anus, oral cavity, or other sites. It occurs mostly in adults and may originate de novo or from a pigmented nevus or malignant lentigo. Melanomas frequently metastasize widely, and the regional lymph nodes, liver, lungs, and brain are likely to be involved. The incidence of malignant skin melanomas is rising rapidly in all parts of the world. (Stedman, 25th ed; from Rook et al., Textbook of Dermatology, 4th ed, p2445). A malignant, usually aggressive tumor composed of atypical, neoplastic melanocytes. Most often, melanomas arise in the skin (cutaneous melanomas) and include the following histologic subtypes: superficial spreading melanoma, nodular melanoma, acral lentiginous melanoma, and lentigo maligna melanoma. Cutaneous melanomas may arise from acquired or congenital melanocytic or dysplastic nevi. Melanomas may also arise in other anatomic sites including the gastrointestinal system, eye, urinary tract, and reproductive system. Melanomas frequently metastasize to lymph nodes, liver, lungs, and brain. (Experimental Factor Ontology, EFO_0000756)
